# impotence

Organism: Xenopus laevis
Source: Alliance of Genome Resources disease annotations
Evidence codes: IEA electronic annotation

A sexual dysfunction that is characterized by persistent or recurrent inability to achieve or to maintain an erection during sexual activity.

Associated genes (6):
- fgf2.L (fibroblast growth factor 2 L homeolog): implicated via orthology, IEA based on FGF2 (Hsa)
- fgf2.S (fibroblast growth factor 2 S homeolog): implicated via orthology, IEA based on FGF2 (Hsa)
- hdac4.L (histone deacetylase 4 L homeolog): marker via orthology, IEA based on HDAC4 (Hsa)
- hdac4.S (histone deacetylase 4 S homeolog): marker via orthology, IEA based on HDAC4 (Hsa)
- xrcc1.L (X-ray repair complementing defective repair in Chinese hamster cells 1 L homeolog): implicated via orthology, IEA based on XRCC1 (Hsa)
- xrcc1.S (X-ray repair complementing defective repair in Chinese hamster cells 1 S homeolog): implicated via orthology, IEA based on XRCC1 (Hsa)

Further genes annotated to more specific terms (2):
- tgfbr2.L (transforming growth factor beta receptor 2 L homeolog)
- tgfbr2.S (transforming growth factor beta receptor 2 S homeolog)

Identifier: DOID:1875
Synonyms: erectile dysfunction; male impotence; male sexual impotence; sexual impotence
Parent terms: is a sexual dysfunction
Child terms with annotated genes: vasculogenic impotence (2)
